Disease: pontocerebellar hypoplasia type 9
Species: Xenopus laevis
Database: Alliance of Genome Resources disease annotations
Description: A pontocerebellar hypoplasia that is characterized by progressive microcephaly, spasticity, seizure and brain atrophy, has material basis in autosomal recessive inheritance of mutation in the AMPD2 gene.
Identifier: DOID:0060278
Synonyms: PCH9
Parent terms: is a pontocerebellar hypoplasia
Evidence codes: IEA electronic annotation

Associated genes (1):
- ampd2.S (adenosine monophosphate deaminase 2 S homeolog): implicated via orthology, IEA based on AMPD2 (Hsa)
